Organism: Homo sapiens
Source: Enrichr library Rummagene transcription factors
Set type: gene sets mined from supplementary tables of open-access papers
Resource: https://rummagene.com/

Genes (509):
HLA-DMA ARL4A TENT5C JMJD6 IFI27L1 CD3E GSTP1 PTPRCAP CDC14A STRAP HLA-DRB1 SUMO2 KIR2DL4 KLRC4 PGA5 MAP4K1 CDKN1B ANAPC16 PPP1R2 GPI ZYX PTGES3 MYADM FABP5 PEBP1
SKAP1 DDIT4 PRDX5 ENTPD1 CTSW SEL1L3 SGMS1 SBDS HERPUD2 ITM2A PFDN5 MVB12B CELF2 CSDE1 HPRT1 KLF6 JAKMIP1 GUK1 CMIP KIR2DL5A RPLP1 TMEM14DP HLA-DQA2 ACTB CHCHD10
SP140 ATF7IP TSPAN5 XCL2 TPT1 OXNAD1 TERF2IP MGLL DZIP3 PDE3B MZB1 CAMK4 G3BP2 FAM3C CRTAM SPRY1 FOSB GCHFR A1BG TBCC RPL18A AOAH AKAP13 DUSP1 PPDPF
GLUL PLP2 RGS2 DYNLT1 CLK1 KIR2DS2 RBPJ PPP1R16B GATA3 PDE4B SIRPB1 NR3C1 MPC2 MAP3K8 CASS4 RAB3GAP1 GSTK1 CMPK1 LDLRAD4 TMSB4X METTL9 AKAP5 SURF4 ATP5F1C EEIG1
ZFP36 TMEM14EP GNAS HNRNPL CHCHD2 KIR2DP1 VPS37B EPS15 LCP2 ARHGAP9 CD7 PIK3IP1 CCL4 CLEC2D LCK LDHA TAGLN2 RAC1 HSPE1 HSPA1B ODC1 NIBAN1 CHCHD2P9 LPAR2 GOLIM4
FYN KIF13B AHI1 TBCD CD3G SH3BGRL3 SKIL RABAC1 CACYBP REL FABP5P3 CIAO2B TMX4 HMGB1 IKZF2 HERPUD1 LDHB ANKRD37 CD9 NIN PTTG3P RASGEF1B GPR174 CYTIP ST3GAL1
LGALS3 NOP58 RGS10 NDUFS8 CXCR6 GPX4 EIF1 PABPC3 RPS18 ASXL2 PGA4 CRYBG1 UBASH3B PGA3 CAPG ISG20 GALNT2 HSP90AB1 AREG PTMA PNRC1 NDUFS5 ELF1 NBL1 SEPTIN7
GPR65 NSD3 TM2D3 APBB1IP GABARAPL1 CTLA4 DDX3X SRI ACP5 TMEM59 VAV3 DUSP2 NAA50 ID2 JCHAIN SPRY2 HOPX SOD1 ARID5B CLNK SIRAL2 OASL CD8A ATF3 FTL
GPR18 COXFA4 SLC2A14 MCL1 FOSL2 RHOB CSF1 IFI27 ARPP19 S100A10 SLA2 YPEL5 ARF6 ATP6V1G1 FAM177A1 SP100 HSPA5 RNF19A PDE4A TMF1 IL7R SAMSN1 ITGA1 CCL4L1 GABARAPL3
HLA-DRB3 PDCL3 GYPC MTFP1 H3-3A GPR171 H3-5 GAPDH RGCC PPP1R15A SSBP4 SCML4 THEMIS DOCK8 NENF PTGER4 HSP90AB3P UBAC2 FKBP1C CPNE7 AMZ2 EVI2A TPI1 GTF2B BHLHE40
PCM1 BTG2 NCOR1 GFI1 NCF1 CEMIP2 PGK1 KLRC2 EIF5 GYG1 RHOH HLA-DQA1 JUN UBE2D2 CKS2 CXCR3 TIGIT PPM1B KLRC1 PDE4D APBA2 HMGB2 BTG1 FGFR1OP2 PTMS
RAB27A CREM SLF1 ZNF683 PRDX6 PDCD4 FOS RCAN3 IL21R LMNB1 ANXA5 NAP1L4 OAZ1 CCNH PFKFB3 ZFAND2A ATP10D MDH2 CD3D TNIP3 DUSP5 PABPC1 SLC2A3 VCAM1 KIR2DS1
HPGD KLHL6 OST4 OCIAD2 NCOR2 KIR2DS4 CHPT1 JUNB ZFP36L2 FKBP5 CD69 BUB3 RESF1 LSP1 HSPB1 COTL1 STOM LSM2 CCNI CSRNP1 TSPYL2 CD160 IDH2 TPT1P8 RBMX
GPR25 RPS5 CD53 CCL5 MAPK1IP1L SLC7A5 PTP4A1 SMARCA2 UBE2D3 EIF1AY KIR2DS5 LEPROTL1 ABLIM1 ARHGDIB NCF1C GPRIN3 CDKN1A SUSD3 MT-ND1 PTPN1 STK17B CD99 TSC22D3 NCF1B ANXA11
SRP14 MIF WIPF1 PIK3R1 PTTG1 PAXX SELENOK ITM2C CD74 JAML COX6A1 ECI2 PRP4K HSPH1 ALDOA CITED2 PARP8 H2AZ1 CHST11 DUSP4 HERC1 BCLAF1 PPP1R2B SYTL3 CD2
MZT2B KLRD1 PPP1CB CCDC50 CD55 CCL4L2 NR4A1 SDCBP ATP6V0C PAPOLA ATP8A1 LAG3 PARK7 BIRC3 ATP8B4 EIF1AX ITGAE GLIPR1 KIR2DL3 MYH9 ARHGAP18 NUDT4 AUTS2 KIR3DL2 IRF4
SRGAP3 PER1 IQGAP1 SARAF STK4 EML4 KIR2DS3 KIR2DL5B EID1 AKIRIN2 HSPD1 IVNS1ABP IL6ST SP140L KRT86 XCL1 RGS1 RPL8 CKLF DAPK2 SLA VIM HLA-DRB5 RASA2 CD96
FKBP4 RAP1A ABCB1 KIR2DL1 NR4A3 ABCG1 GSPT1 CLIC1 BTG3 TPD52 MICOS10-NBL1 ALOX5AP P2RY10 CALM2 PCNP PARVB MAP4 TUBA1A TMEM14B EVL KIR3DL3 SRGN SRSF7 TMEM14C RIN3
TUBA4A NR4A2 DENND1B PLAAT3 FASLG DR1 PPP1R2P1 HLA-DRB4 EPAS1 KIR3DL1 RETREG1 STAT3 CRIP1 EMB PTTG2 UBC SLC4A7 CTSA IFNG RAB5IF COX5A ACAP1 DOCK5 CMTM7 HMGN1
RANBP2 ECH1 IFI27L2 ANKRD28 CD101 CBLB RPS19 PTPN22 RGS18 SOCS1 DOCK10 CD63 SLC3A2 RBKS RPS4X JUND H1-10 CD52 GCC2 SIRPG KIR3DS1 CMC2 RPS9 HLA-DRA PHLDA1
PRXL2C FKBP1A ZBTB38 TRMT112 TNFAIP3 KIR3DP1 MZT2A KIR2DL2 CXCR4

Set: PMC9399107-41467 2022 32627 MOESM6 ESM.xlsx-NK NKT And γδT Subsets-Gene Name γδT ZNF683 ZNF683
Study: PMC9399107
